# FOXH1 (forkhead box H1)

Organism: Homo sapiens
Source: ChEA3 tissue library, breast
Content: genes co-expressed with the factor in samples of this tissue

Co-expressed genes (300):
PHKG1, THTPA, TREH, RAD9A, NUDT17, P2RY11, RP11-542C16.2, RP11-315D16.2, FOXP1, PLCE1, THAP3, NR6A1, RNASEK-C17orf49, ME2, RP11-356M20.2, UBE2W, WIPF3, RNF168, RP11-694O4.1, BRICD5, EML6, JMJD8, MLLT3, LMOD3, CTD-2192J16.22,
PCDHGA10, CCNI2, TTC28, NEGR1, NDUFA3, SYCE1L, WIPF2, AC013470.8, GPM6A, RPL23AP65, PPARA, CADPS, FIMP1, NTNG1, PET100, ASB15, SHOX, TMEM223, RP11-529J17.3, DALRD3, UQCC3, GTF2IP13, DGCR6, RAB41, PTCD1,
RP11-154D6.2, ANKRD19P, CCR10, CD47, MMP24, SLC2A4, GPR62, GTF2IRD1P1, GTF2H5, RP11-435I10.4, TIMM13, POLR2L, FGF12, PLD4, C5orf63, LSMEM2, FUZ, HOXC9, RP11-953B20.2, HMGN5, LTC4S, SRSF6, TPH1, CATSPERH, TEN1-CDK3,
RSPH9, RP11-468E2.4, RP11-179A10.2, VTI1BP1, GS1-393G12.13, BLOC1S1, CD72, GDPGP1, RP11-255B23.1, AC004386.4, SLC60A2P1, RP11-229P13.2, SINHCAFP3, CISD3, MXD3, CCDC107, RP11-324H7.1, FAM161B, HMGN1P38, EME1, MMAB, BICC1, Z97634.3, CRB1, FGF8,
IGFLR1, ZNF26, MAVS, RP11-345J4.5, MGMT, ELOB, FAM107A, EMILIN3, AC007192.4, PET117, RP11-641D5.1, EYA1, CTC-260F20.3, POLD4, SPOUT1, RPL31P11, LENG9, ASLP1, SLC5A2, NFATC2IP, FDX2, AC243587.1, HMGN2P5, BORCS7, DOC2A,
NEDD4L, EIF5AL1, NENF, DRC12, RP11-72K17.2, PPT2-EGFL8, RPL36, SNX21, SIL1, ANK3, RPL12P28, ALKBH7, RP11-24B13.2, ECE2, SNRPCP3, RAD54L2, RP4-569D19.5, AC018892.8, PLD5, AC009237.4, CYCSP2, LENG1, SCYL3, NEUROD1, SRA1,
UPF3AP2, CTC-534B23.1, SNX22, HNRNPA1P54, UBXN11, GEMIN7, CHCHD5, LYRM1, CHRNE, CASP6, CTC-479C5.12, DAQB-143M3.10, RP11-734E19.1, ZC3H18, ACVR2A, HSPE1P22, ECI1, SNF8, GS1-257G1.1, TRAPPC5, RP11-468E2.2, CCDC74BP1, PLEKHA3, GRIN3B, DNASE1,
WDR55, CORT, B3GNT4, RPL12P36, RPL23AP38, SOX12, SKIL, ZC3H8, RNF187, PIGM, RPSAP48, NSUN5P2, UBA52, RP3-399J4.2, ZNF3, EEF1A1P31, NPRL3, GPATCH4, CPEB1, CABP7, IAH1, CDHR2, SLC4A1APP1, CBARP, ATOX1,
MESD, RP11-434D12.1, RP11-38O23.4, GCC1, TMEM120A, MRPS11, EMG1, RBM22P2, RP11-633G11.1, MRGBP, PHYKPL, FAM184B, CNNM2, PRKAR2A, AC006509.7, RP11-480O10.2, GADD45GIP1, RP11-64B16.2, CHMP3, PLTP, NUDT22, XXBAC-BCX105D18.9, DEGS2, C1orf35, RP11-436M15.1,
ZNF579, ZNF688, ING2, OSBPL6, FRG1DP, SLC24A2, ORMDL2, RPL23AP31, RPL28, MRPS21, PRR13P5, ZNRD2, QTGAL, DNAJC17, KLHL34, VDAC1P13, SPATA4, PIAS2, TMEM11, ZFPM1, ZNG1C, HSPA4, SLC25A11, PMFBP1, ANAPC11,
ISY1, TNRC6B, YIPF2, CRIPT, TTF1, BAIAP3, B3GAT2, SIX3, SUDS3P1, TAF10, NPIPP1, PPM1K, RP11-58A17.2, PSG2, THG1L, VDAC1P8, ARHGAP19-SLIT1, POLR2J, MAMDC4, TFDP2, ZFP91-CNTF, LDLRAD2, ANKS1B, RP11-628J14.1, AKAP8,
CTD-2013N17.1, ANAPC16, MED19, NABP1, RP11-521F1.1, UQCC2, ZNF576, BTBD7P1, URM1, NR2C2AP, RPL36A-HNRNPH2, SLC25A37, SNRPD1, SLITRK5, DDTL, CDIN1, MMACHC, AMACR, CTU1, MRTO4, GJD2, RP11-574K11.31, RNASEH2C, COA8, ZNF333
